anterior olfactory nucleus
Homo sapiens, Harmonizome dataset TISSUES Text-mining Tissue Protein Expression Evidence Scores

A portion of the forebrain of vertebrates. It is found behind the olfactory bulb and in front of the piriform cortex (laterally) and olfactory tubercle (medially) in a region often referred to as the olfactory peduncle or retrobulbar area. The peduncle contains the anterior olfactory nucleus (AON) as well as two other much smaller regions, the tenia tecta (or dorsal hippocampal rudiment) and the dorsal peduncular cortex. (BRENDA Tissue and Enzyme Source Ontology, BTO_0003649)

Set type: tissue
Association: protein-tissue associations from automated text-mining of biomedical literature
Measurement: association by text-mining

Genes (112):
- TECTA (tectorin alpha)
- DMD (dystrophin)
- NOL8 (nucleolar protein 8)
- RNASEH1 (ribonuclease H1)
- CALB2 (calbindin 2)
- CA13 (carbonic anhydrase 13)
- FOS (Fos proto-oncogene, AP-1 transcription factor subunit)
- CALB1 (calbindin 1)
- TH (tyrosine hydroxylase)
- ABI3BP (ABI family member 3 binding protein)
- ADRA2C (adrenoceptor alpha 2C)
- MRI1 (methylthioribose-1-phosphate isomerase 1)
- CEP290 (centrosomal protein 290)
- SYT17 (synaptotagmin 17)
- NPY (neuropeptide Y)
- PVALB (parvalbumin)
- CA4 (carbonic anhydrase 4)
- STAU2 (staufen double-stranded RNA binding protein 2)
- SCGN (secretagogin, EF-hand calcium binding protein)
- SST (somatostatin)
- NPSR1 (neuropeptide S receptor 1)
- OXTR (oxytocin receptor)
- ADRA2A (adrenoceptor alpha 2A)
- FLI1 (Fli-1 proto-oncogene, ETS transcription factor)
- OPRL1 (opioid related nociceptin receptor 1)
- RGS14 (regulator of G protein signaling 14)
- NPFF (neuropeptide FF-amide peptide precursor)
- DBH (dopamine beta-hydroxylase)
- DMPK (DM1 protein kinase)
- TRA2B (transformer 2 beta homolog)
- NTSR2 (neurotensin receptor 2)
- OXT (oxytocin/neurophysin I prepropeptide)
- GAD1 (glutamate decarboxylase 1)
- SLC6A2 (solute carrier family 6 member 2)
- RBMS2 (RNA binding motif single stranded interacting protein 2)
- CHAT (choline O-acetyltransferase)
- GRM7 (glutamate metabotropic receptor 7)
- RBMS1 (RNA binding motif single stranded interacting protein 1)
- SRSF5 (serine and arginine rich splicing factor 5)
- DYSF (dysferlin)
- COL9A1 (collagen type IX alpha 1 chain)
- PAGE5 (PAGE family member 5)
- PRSS50 (serine protease 50)
- NPS (neuropeptide S)
- GAD2 (glutamate decarboxylase 2)
- HTR2C (5-hydroxytryptamine receptor 2C)
- CCR3 (C-C motif chemokine receptor 3)
- NPBWR1 (neuropeptides B and W receptor 1)
- CDC5L (cell division cycle 5 like)
- HPCA (hippocalcin)
- DDC (dopa decarboxylase)
- RND3 (Rho family GTPase 3)
- NPY2R (neuropeptide Y receptor Y2)
- COL11A1 (collagen type XI alpha 1 chain)
- CHRNA4 (cholinergic receptor nicotinic alpha 4 subunit)
- PPY (pancreatic polypeptide)
- CCK (cholecystokinin)
- ACHE (acetylcholinesterase (Yt blood group))
- GALR3 (galanin receptor 3)
- PYY (peptide YY)
- NPW (neuropeptide W)
- FAU (FAU ubiquitin like and ribosomal protein S30 fusion)
- STAU1 (staufen double-stranded RNA binding protein 1)
- DNASE2 (deoxyribonuclease 2, lysosomal)
- POU3F4 (POU class 3 homeobox 4)
- MBNL1 (muscleblind like splicing regulator 1)
- ACVR1 (activin A receptor type 1)
- PNOC (prepronociceptin)
- ADRA2B (adrenoceptor alpha 2B)
- FKTN (fukutin)
- MYBPC3 (myosin binding protein C3)
- SATB1 (SATB homeobox 1)
- PDE4B (phosphodiesterase 4B)
- SSTR4 (somatostatin receptor 4)
- NPB (neuropeptide B)
- NGF (nerve growth factor)
- PHF12 (PHD finger protein 12)
- KCNJ11 (potassium inwardly rectifying channel subfamily J member 11)
- TBR1 (T-box brain transcription factor 1)
- SIX2 (SIX homeobox 2)
- VGF (VGF nerve growth factor inducible)
- CNR1 (cannabinoid receptor 1)
- PDE4A (phosphodiesterase 4A)
- IGFBP4 (insulin like growth factor binding protein 4)
- GALR2 (galanin receptor 2)
- SRSF2 (serine and arginine rich splicing factor 2)
- PNMT (phenylethanolamine N-methyltransferase)
- XPNPEP1 (X-prolyl aminopeptidase 1)
- KLK15 (kallikrein related peptidase 15)
- SSTR3 (somatostatin receptor 3)
- AIF1 (allograft inflammatory factor 1)
- PDYN (prodynorphin)
- PBX1 (PBX homeobox 1)
- PAM (peptidylglycine alpha-amidating monooxygenase)
- COL3A1 (collagen type III alpha 1 chain)
- SCNN1A (sodium channel epithelial 1 subunit alpha)
- HTR3A (5-hydroxytryptamine receptor 3A)
- LDB3 (LIM domain binding 3)
- TFRC (transferrin receptor)
- PRF1 (perforin 1)
- SLC5A7 (solute carrier family 5 member 7)
- GRM4 (glutamate metabotropic receptor 4)
- SERPINB2 (serpin family B member 2)
- OPRM1 (opioid receptor mu 1)
- CRH (corticotropin releasing hormone)
- COL7A1 (collagen type VII alpha 1 chain)
- TMEM11 (transmembrane protein 11)
- ADRA1A (adrenoceptor alpha 1A)
- WAS (WASP actin nucleation promoting factor)
- MYOG (myogenin)
- MCF2 (MCF.2 cell line derived transforming sequence)
- IL1RN (interleukin 1 receptor antagonist)
